GO0042035 regulation of cytokine biosynthetic process
Homo sapiens, miEAA, miRWalk GO mature

microRNAs (28):
- hsa-let-7b-5p
- hsa-let-7d-5p
- hsa-let-7e-5p
- hsa-let-7f-5p
- hsa-let-7g
- hsa-let-7g-5p
- hsa-miR-1-3p
- hsa-miR-1229-3p
- hsa-miR-124-3p
- hsa-miR-125a-3p
- hsa-miR-132-3p
- hsa-miR-186-5p
- hsa-miR-18a-5p
- hsa-miR-196a-5p
- hsa-miR-214-3p
- hsa-miR-30a-5p
- hsa-miR-320a-3p
- hsa-miR-331-3p
- hsa-miR-335-5p
- hsa-miR-34a-5p
- hsa-miR-378a-3p
- hsa-miR-484
- hsa-miR-615-3p
- hsa-miR-877-3p
- hsa-miR-877-5p
- hsa-miR-92a-3p
- hsa-miR-98-5p
- hsa-miR-99b-5p
